# Myofibroblast, Liver, Liver Fibrosis

Organism: Mus musculus
Source: CellMarker 2.0
Tissue: Liver
Condition: Liver Fibrosis

Marker genes (4):
- Dpt (dermatopontin): experiment (PMID 34089528)
- Eln (elastin): experiment (PMID 34089528)
- Fbln1 (fibulin 1): experiment (PMID 34089528)
- Thy1 (thymus cell antigen 1, theta): experiment (PMID 34089528)

Cell Ontology: CL:0000186
Papers: Single-Cell Transcriptomic Analysis Reveals a Hepatic Stellate Cell-Activation Roadmap and Myofibroblast Origin During Liver Fibrosis in Mice. Hepatology (Baltimore, Md.) 2021 (PMID 34089528)
